Organism: Canis lupus familiaris
Source: Gene Ontology annotations
Aspect: biological process
Evidence codes: IEA electronic annotation

Genes annotated directly (1):
- SLC4A11 (solute carrier family 4 member 11): involved in, IEA

Further genes annotated to more specific terms (19):
A0A8I3S379, AHCYL1, AQP1, AQP10, AQP11, AQP2, AQP3, AQP4, AQP6, AQP7, AQP8, AQP9, AVPR2, CFTR, CLDN18, MIP, PKP1, SLC14A1, UPK3A

GO term: fluid transport
The directed movement of substances that are in liquid form in normal living conditions into, out of or within a cell, or between cells, by means of some agent such as a transporter or pore.
Identifier: GO:0042044
Parent terms: is a transport
Child terms with annotated genes: water transport (18); epithelial fluid transport (5)
